Relations of Homo sapiens RBL2 in MSigDB transcription factor motif sets, through Pathway Commons

RBL2 has its expression controlled by FOXO4 [PMID 11884591, 16493026].